Organism: Drosophila melanogaster
Source: Alliance of Genome Resources curated wild-type expression

Genes expressed here (2):
- amn (amnesiac): (third instar larval stage, in situ reporter)
- nolo (no long nerve cord): (third instar larval stage, in situ reporter)

Structure: VL fascicle
Ventralmost lateral longitudinal fascicle of the larval ventral nerve cord (Landgraf et al., 2003).
Identifier: FBbt:00005902
Synonyms: V fascicle; ventrolateral fascicle; VL tract
Parent terms: is a lateral longitudinal fascicle
